microRNA: cfa-miR-20b
Species: Canis lupus familiaris
Database: miRDB v6.0
Method: targets predicted by MirTarget, scored from 50 to 100; a score above 80 is most likely real

Predicted targets, score 80 to 90 (120):
CYBRD1, LZIC, FGD5, ZBTB18, ZBTB4, SLC25A23, HAUS8, MFAP3L, USP3, TMEM138, SSH2, P2RX4, FAM13C, ZFP91, TBC1D20, KIF3B, TMCC3, SCN2B, TNKS2, ANKIB1, PXYLP1, GUCY1A1, VLDLR, PHF6, RRM2,
OXR1, RAP2C, LPGAT1, SLC16A6, TRAPPC14, TMEM127, HSPA8, FEM1B, LASP1, RASL11B, ORMDL3, NEDD4L, IQSEC2, ATG16L1, KIF5A, FANCL, TBC1D12, CCNG2, NBEAL1, PDGFRA, FRMD6, MTX3, KIAA0513, PAK5, CRY2,
E2F1, AAK1, ATXN1L, TAOK3, PXK, PPP1R21, CNOT6L, MYCT1, DNAJC27, NPAS2, BAHD1, CADM2, BTBD10, TRIP10, DERL2, LYST, RAB11FIP5, SLC33A1, TSG101, LIMA1, GNS, ZNF367, FAM117B, LOC479185, CC2D1A,
MAP3K2, TUBE1, MOSPD2, SSH1, KIAA1191, SLC40A1, CAPRIN1, ZFP92, SPTY2D1, IRF9, HYCC2, PBX3, MKRN1, FJX1, NPAT, PRRG1, SH3PXD2A, AFG2B, STXBP5, RASD1, FSD1L, MAPK1, NTN4, STK11, GRM5,
UNK, ABCD2, CEP97, CAMSAP2, PTH, ZNF827, HECTD2, EIF4A2, REV3L, EGLN3, GNB5, TMEM50B, SRCIN1, MAP3K14, UEVLD, RAB5B, STRIP2, CLOCK, TGFB1I1, FAT4

Predicted targets, score 90 to 100 (68):
NFAT5, MASTL, PLXDC2, ZFYVE9, ITPRIPL2, ABHD5, ITGB8, CNOT7, ANO6, TRIP11, ZNF148, ABCA1, COX7A2L, ZNF512B, BRMS1L, DDHD2, SEMA7A, UBXN2A, FGD4, ST6GALNAC3, CHRM2, AP2B1, REST, NKIRAS1, CERCAM,
SLC24A2, CEP120, ARHGAP12, URI1, TGFBR2, FBXL5, DENND10, LAMA3, EFCAB14, SACS, VANGL1, MAPRE3, KCNB1, PTPN4, NAGK, DDHD1, TCEAL7, PURA, ARID4B, ARMC8, PTHLH, ZNF800, KMT2B, BMP2K, CCSER2,
SLC17A7, ZFYVE26, GPR137C, BTG3, TXNIP, C34H3orf70, KCNK10, SLC46A3, KLHL28, ENPP5, CAMTA1, RUFY2, HS3ST5, MIMS1, MYT1L, SAR1B, STK17B, RNF128

Transcript models since retired from RefSeq, score 80 or more (272):
XM_005615498, XM_005630235, XM_005637883, XM_005619521, XM_005639984, XM_014118936, XM_014111041, XM_539153, XM_014113895, XM_014112716, XM_014120925, XM_014118227, XM_005636080, XM_014108881, XM_014120360, XM_005620768, XM_005618773, XM_014108879, XM_014111039, XM_005618564, XM_014109029, XM_005639587, XM_014106674, XM_014107392, XM_534452,
XM_005619522, XM_014115889, XM_005628506, XM_005617188, XM_005623728, XM_005623727, XM_014119990, XM_014108020, XM_005632117, XM_014108939, XM_014119887, XM_014115890, XM_534635, XM_005629230, XM_014108248, XM_005635321, XM_005628505, XM_005617274, XM_005642175, XM_014112817, XM_536035, XM_014118228, XM_545212, XM_014108971, XM_014122746,
XM_005623708, XM_844953, XM_005627415, XM_005620034, XM_014111758, XM_014108913, XM_014108931, XM_014122747, XM_014120358, XM_005617469, XM_014116747, XM_014112934, XM_014115049, XM_014106673, XM_005635322, XM_014116432, XM_005633475, XM_005618263, XM_005620767, XM_005639741, XM_014112848, XM_014115888, XM_014120391, XM_014108247, XM_005626449,
XM_014106690, XM_005619930, XM_005617917, XM_014111747, XM_005638498, XM_014113122, XM_014118593, XM_014118812, XM_014112933, XM_005630389, XM_005628842, XM_005623386, XM_852168, XM_005638243, XM_014115892, XM_005626447, XM_005628857, XM_545547, XM_014108932, XM_005621228, XM_005634799, XM_005623360, XM_544163, XM_003638770, XM_014108912,
XM_014108580, XM_005631669, XM_014118510, XM_005623958, XM_005617187, XM_014108878, XM_538557, XM_005619520, XM_005627767, XM_005615368, XM_005620305, XM_014111706, XM_005626866, XM_005634657, XM_005628606, XM_005638771, XM_005622270, XM_005628839, XM_014118809, XM_014118218, XM_014115764, XM_005636994, XM_014109378, XM_014116189, XM_005635768,
XM_005624365, XM_014113893, XM_014116190, XM_005619519, XM_005617190, XM_005621231, XM_014112849, XM_014118217, XM_005637005, XM_014109586, XM_003432618, XM_014115519, XM_005626005, XM_005627705, XM_014109587, XM_005630088, XM_005631051, XM_005617189, XM_014110334, XM_014121919, XM_005627724, XM_014112433, XM_014111820, XM_005615907, XM_853001,
XM_005630415, XM_014117018, XM_005633743, XM_005630391, XM_544974, XM_014118487, XM_014120359, XM_537442, XM_014116543, XM_005639745, XM_014110910, XM_005634968, XM_005623005, XM_014114355, XM_844064, XM_005623396, XM_014111748, XM_014107177, XM_003434130, XM_005615370, XM_005633470, XM_005620033, XM_845560, XM_014108936, XM_014117898,
XM_005626448, XM_005638474, XM_014115504, XM_005623743, XM_005623725, XM_539089, XM_014113891, XM_544899, XM_545172, XM_014108880, XM_844926, XM_014117464, XM_005623003, XM_005641897, XM_005617191, XM_005631906, XM_014108291, XM_014107895, XM_536337, XM_005628841, XM_014113199, XM_014120361, XM_014113121, XM_014121426, XM_014121920,
XM_014114893, XM_545140, XM_014106672, XM_005615369, XM_005639985, XM_014119018, XM_014111042, XM_005630085, XM_014114012, XM_005633474, XM_014120356, XM_005638250, XM_005619679, XM_014112932, XM_005638154, XM_005640714, XM_014113922, XM_014118810, XM_005622271, XM_541002, XM_014109014, XM_014107178, XM_547497, XM_014115895, XM_003639578,
XM_005641817, XM_014108250, XM_536493, XM_014110079, XM_005633380, XM_014108935, XM_005639739, XM_014109588, XM_014119019, XM_014118822, XM_005620894, XM_005620032, XM_005619523, XM_005631052, XM_005639740, XM_535503, XM_005617273, XM_005622987, XM_005619524, XM_005627658, XM_014120357, XM_014108249, XM_014119017, XM_014119521, XM_014119888,
XM_014116192, XM_539937, XM_005633736, XM_014119231, XM_005620155, XM_014108933, XM_014120390, XM_014119510, XM_014109589, XM_005634516, XM_014121411, XM_005636681, XM_005632803, XM_014108934, XM_005627706, XM_005639743, XM_014116191, XM_850141, XM_014120355, XM_014119401, XM_540336, XM_005631709
